Organism: Homo sapiens
Source: miEAA, miRTarBase mature

microRNAs (20):
hsa-miR-525-3p, hsa-miR-5704, hsa-miR-765, hsa-miR-4784, hsa-miR-1295a, hsa-miR-6894-5p, hsa-miR-5697, hsa-miR-484, hsa-miR-26a-5p, hsa-miR-4747-3p, hsa-miR-4465, hsa-miR-3150b-3p, hsa-miR-4802-3p, hsa-miR-4802-5p, hsa-miR-7154-3p, hsa-miR-524-3p, hsa-miR-1297, hsa-miR-766-5p, hsa-miR-942-3p, hsa-miR-26b-5p

microRNA set: ZBTB45
